Signature: EmbryonicStemCell_Xu09_26genes
Species: Homo sapiens
Database: GeneSigDB
Description: Table S8b.cardiac-enriched genes involved in functional categories; this table refers to genes in PPAR signaling pathway
Tissue: Embryonic Stem Cell
Study organism: Human
Platform: Illumina HumanWG 6 V3
Source paper: PMID 19658189, TableS8b1

Genes (26):
- TSC22D1 (TSC22 domain family member 1)
- ACSL1 (acyl-CoA synthetase long chain family member 1)
- NFE2L2 (NFE2 like bZIP transcription factor 2)
- ACAA1 (acetyl-CoA acyltransferase 1)
- STK39 (serine/threonine kinase 39)
- VCAM1 (vascular cell adhesion molecule 1)
- ACADSB (acyl-CoA dehydrogenase short/branched chain)
- TBX2 (T-box transcription factor 2)
- NR1D2 (nuclear receptor subfamily 1 group D member 2)
- PPARD (peroxisome proliferator activated receptor delta)
- ACOX2 (acyl-CoA oxidase 2)
- CPT1A (carnitine palmitoyltransferase 1A)
- PPARG (peroxisome proliferator activated receptor gamma)
- RXRG (retinoid X receptor gamma)
- GADD45A (growth arrest and DNA damage inducible alpha)
- PPARA (peroxisome proliferator activated receptor alpha)
- CPT1B (carnitine palmitoyltransferase 1B)
- PDK4 (pyruvate dehydrogenase kinase 4)
- GDF15 (growth differentiation factor 15)
- CYP27A1 (cytochrome P450 family 27 subfamily A member 1)
- CD36 (CD36 molecule (CD36 blood group))
- RARA (retinoic acid receptor alpha)
- MITF (melanocyte inducing transcription factor)
- MLYCD (malonyl-CoA decarboxylase)
- PPARGC1A (PPARG coactivator 1 alpha)
- ACADL (acyl-CoA dehydrogenase long chain)
